Gene class: Cancer-related genes
Species: Homo sapiens
Database: Human Protein Atlas

Genes (1672):
ERG, ZNF844, TGFBR2, SMAD3, PTN, FGF23, PROC, RIT1, ENO1, LIF, SFRP4, CENPF, MALT1, COL5A3, TPM1, SOX1, TIMP2, DLC1, FZD1, SLC4A5, CCNB1, PLK1, PER1, GATA1, NME1,
CREB1, ERC1, F13A1, GADD45A, PDSS2, DROSHA, CDK2, SPRR3, ALCAM, HOOK3, NCOR1, NME2, BMP4, MYBL2, CCL4, H3-3A, EIF3H, ENPP2, MAGED2, EIF5A, CD36, KLF6, KRT13, PALB2, RAD51D,
HLF, NUMB, STAT5B, KLF4, RARA, EGR1, S100A6, TTR, ANXA11, SH3GL1, SYNE1, CEACAM6, LCN1, BRAF, BCOR, GUSB, H4C9, USP8, HSPA4, BCL2L2-PABPN1, IGFBP3, RANBP3, IFNAR2, SDHAF2, TNFAIP2,
CDKN1A, EXT1, SGK1, YWHAB, NTN4, TNFRSF10D, FGF7, CEP76, S100A4, SEMA3B, LTF, TNFRSF11B, CD40LG, IDH2, TET1, CNTF, SCGB1A1, EZR, NR4A2, NGF, ATM, MAPK7, NUTM2B, ADNP, GNA13,
PRKCA, RMI2, GSTM3, CDK1, XRCC6, PRPF8, SALL4, SERPINB2, SFN, CYP2E1, CCNB1IP1, PHOX2B, PLAU, SMAD2, FOLH1, PDCD1LG2, PNMT, CYP3A4, CDKN1B, ZNF483, SLC34A2, IL12A, KMT2A, PIM2, RBBP4,
COL4A3, BCL10, LIG4, CCR10, TMF1, MAGEB5, CDX2, EPCAM, CFTR, TDRD10, DDX5, UGT1A3, ALDOC, YBX1, CDK7, TFEB, APC, TBC1D12, CLEC3B, EPHA2, CSF3R, EFNA2, ITIH4, TOP2A, PLEC,
MDK, PIK3CG, HOXC13, KLK7, HOXA11, FRMD7, CDC25A, IL18, NBN, APOL2, FOXO1, MMP10, ZFP36L1, NFKBIA, AMER1, LGI1, PPARGC1A, APOC1, PDGFA, CYLD, EPHA7, P2RY8, SHBG, RMC1, PPARG,
MLLT11, NUDT1, CRLF2, TRAF7, CTSD, TXNRD1, CCN2, ACVR2A, CXCL13, WNT2, SUZ12, WT1, JAK1, IRF1, ELF4, UGT1A1, ERBB4, MAGEA3, PSEN1, CASP9, PDGFRB, TG, ITGB8, CAP2, WRN,
CD44, NUTM1, MED13, FGF4, DEFA3, CNOT3, ATF1, SRD5A1, TFF2, CRYAB, ABL2, SCGB2A1, AK9, ETNK1, CDC16, IL6ST, FZD2, PBRM1, FCGR2B, BCL11B, DDIT3, SIX1, FTL, GAS7, DYRK2,
NTF3, BLK, FGG, LZTR1, MSR1, COL1A2, MMP8, MSN, CNN1, NUCB2, LMO2, MED23, CHI3L1, IL4R, CCN4, PPP6C, IL17B, ZFHX3, IRF4, RAD21, STRAP, TFF1, MGA, PZP, PIK3CB,
ZNF814, ATG13, MECP2, MYCN, ABCC1, G6PD, KRT8, REL, KRT4, MFGE8, HDAC2, RARG, MAPK14, FANCF, XRCC3, CCL8, HRAS, KLK2, PTH, XPC, ANXA7, PTPRC, CHGA, LTA4H, CARM1,
TYMS, ZNF521, TGM7, SART1, SPINK1, IL1R1, NTN1, MTA1, ARHGEF12, RHOA, DNAH12, UGT1A4, CARD11, OMA1, DIAPH1, ADAMTS3, CEACAM5, CD27, VAMP3, MCM3, FABP5, MXI1, THBS2, GCLM, RPA2,
KDM6A, IGF1R, MDM2, SLC3A2, HIP1, CSF2RA, ZNF91, MAGEC3, ILF3, IPO7, ENG, ODAM, H3C2, E2F5, ARG2, CHCHD7, CFH, NRAS, S100A9, IKZF1, PF4, CASP8, CSN1S1, NCOA3, HSP90B1,
PRKCH, HOXC11, MAPK8, RPL27, RPL10, KIF2C, PHF20, DNAJB1, SF3B1, NGFR, ARNT, DNAJC2, SSX1, PTGS2, CCNA1, FCRL4, MAPKAPK2, ETV5, CCL21, MDC1, ABCC5, KLK10, CD9, CASP7, CCNH,
TNFRSF1A, CSNK2A2, COL6A1, MDH1, TRIM7, FLT4, SERPINB4, OLIG2, FABP4, HOXA9, TBL1XR1, PGF, PAX7, MSMB, TWIST1, ABI1, ACLY, ADRA1B, RXRB, LCK, GPHN, TXNDC8, MYCL, EPHB3, APOA2,
MGMT, MED1, EZH2, BCR, TPR, RELA, NBPF10, FOS, GATA2, C6, CCR7, KCNJ5, VTN, CGA, CDH11, TFRC, PDGFB, AARS2, ITGA1, VEGFB, TRAF4, MCM7, EIF4G1, TP63, KIFC3,
H3-3B, XBP1, CDC25B, CST6, CCNG2, ELF3, TGFBR3, ANAPC1, KLK9, TRIP11, RAB18, MAGEC1, CIC, KLK14, DICER1, ZNF132, WEE1, PABPC1, NUMA1, HERPUD1, FLCN, TIMP1, PRRX1, FAT1, CHFR,
HSPB1, KRT19, TJP2, AFP, TNFSF10, MTOR, MAP2K1, RUNX1, IL17A, CSDE1, CHD4, CUL1, TCF7L2, LEP, SET, MAGEC2, GRB2, CD38, MAD2L2, MMP16, CST3, TPI1, APOBEC3B, CXCR1, GOT2,
XIRP2, CCL23, IL6R, FES, NAB2, GOT1, KLK3, ORM1, FOXO4, COL2A1, NPM1, ATR, SDC4, XRCC2, FGF6, UBE2C, MBD1, CTNNB1, PPFIBP1, MORC4, FSTL3, SYK, ZNF471, ARID5B, ERCC1,
DHX9, BRD4, RAB11FIP3, SERPINB13, PRDM1, CALR, CRP, IL2RB, RPL5, TCL1A, S100A2, PARP1, SOX2, ITGA5, ABCG2, PLCG1, GH1, MED12, TIMM17A, RBL2, IRS2, NCOR2, DES, FABP1, NCOA1,
SPP1, DNMT3A, ROS1, HOXA5, BMPR1A, IFNA1, TFE3, FOXA1, CIMIP2A, CXCL5, TAGLN, ZNF384, WAS, RHOB, DEFA1, ANXA1, NOTCH3, ACO1, POLE, RSPO2, COX17, CKB, DIS3, TSPO, JUP,
PKM, ERCC3, HSPE1, TFDP1, NR4A3, SMC3, DEK, TNFRSF14, MAX, ADAMTS18, KAT6A, COL5A1, RPSA2, STK11, RAB25, AHSG, TRIM33, THBS4, EIF4E, ERBB3, GADD45G, HNF1A, MCM2, TRAF3, FAP,
EPS15, PTPN11, MUTYH, NR0B1, MTCP1, HIF1A, TRRAP, HOXD11, CAMTA1, COL4A4, CLU, EPHA8, FAF1, ADORA2A, STAT4, TSHR, FANCC, BMI1, CUX1, AFF1, TP53BP1, PCM1, PTGS1, CSF1, SOCS1,
DOCK2, IL2, CLTCL1, APOA1, RAD23B, MYB, CHEK2, CSTB, DYNLL1, CDKN2C, ITK, XRCC1, DAD1, LGALS3, TRIM27, EI24, TMPRSS3, NF1, SOS1, AFDN, MVP, CHD7, CCND3, AHNAK2, ADAM10,
FGB, GATA3, TNFRSF4, BMP2, CHP2, FGF1, ARHGAP32, CREBBP, MMP2, ELK3, ITGB5, FN1, SDHD, CRADD, GPX2, PIN1, ADAMTS14, IL9, MATK, EIF4EBP1, ALDOB, PLP1, ADAM9, CSF2, RPS6KA1,
ALB, KIF5B, CYP19A1, RECQL4, BRCA2, CLIC1, TGM4, ITGA4, MLF1, MMP12, TBX3, KMT2D, CCL14, LHX1, CASP6, TMEM127, DDX10, CCDC6, NEDD4L, BCL2L2, FGF17, UBR5, TXLNA, NEB, ETV6,
ITGA2, TYRO3, CA8, CRTC1, HEY1, SDHA, NAIP, OTUD7A, CIITA, MRE11, PTTG1, STT3A, TNFSF13B, VCAM1, FMO5, MYH11, LRP1B, CXCL9, VWF, LTB, SOX17, OR52N1, MAGEB6, BUB1B, PIP5K1A,
HUWE1, CLDN4, APPBP2, ASPSCR1, MYD88, IL7, POMC, MAPK8IP1, CDK12, CBFA2T3, TERT, IL6, NFKBIE, LYN, DNM2, MKI67, SMO, APOC3, EBAG9, RBMX, ACKR3, RXRA, S100A1, FHIT, FGA,
SLC2A1, MAPK3, IRF6, LAMC1, CKS1B, CCL18, ABCC3, PSIP1, UBA1, QKI, IL5, HIP1R, ACP3, RASA1, WFDC2, TEK, CDK4, MAP2K4, VIL1, HMGA2, MBD2, POSTN, GPS2, MMP13, TNFSF8,
IL10, CTNND1, SSX2, MUC1, SS18L1, EPOR, FKBP5, UGT1A10, PRKCD, HOXD13, PIP4K2B, NT5C2, BARD1, SLC26A3, FGFR2, SRSF2, TPX2, ADAMTS4, KIF2A, KDSR, TOP1, SPINT1, PPM1D, HNRNPA2B1, ITGB1,
ACVR1B, IL24, TNFRSF17, IL16, FASLG, ERCC5, ANGPT1, PRSS1, DDX6, PDE4DIP, PRKCB, RBL1, TNF, CDKN2A, TCF12, TNFRSF10B, PLAUR, ACVR1, MYOG, NUP210L, ADAMTS9, STAT6, AGER, EGFR, KEL,
CD274, BIRC6, BCL2L1, CBLB, ATP7B, IRS4, CYP2C19, GNAQ, SRSF3, TAP1, MN1, RAD51, STX2, SLC1A3, KLK5, PCNA, PMEPA1, UBE2I, NFKB1, BRMS1, PIK3R2, STAG2, WASF3, FGFR3, HSPA2,
GRIN2A, MDM4, PECAM1, BCLAF1, TSG101, FASN, TGFB3, CDC6, CCDC120, WHR1, FLG, CD40, GNAI1, PRL, TLX1, CLIP1, EEF2, GDF15, STAT3, INHBA, ADAMTS1, VIP, OGG1, BNIP3L, KLK4,
TP53, LATS2, GSK3A, EXT2, SST, THPO, RPL22, PIM3, LGALS3BP, HPGD, RNF213, AKT3, GNAS, CRABP1, KDM5C, PTK2, EEF1A1, S1PR1, CDKN1C, PRDX4, LAMB1, ALPP, FOSL1, KDM5A, ZNF331,
IL21R, F2, IL11, CTSB, WDCP, TPM3, DEFA1B, SERPINA3, MAGEA6, CNKSR1, ALKBH6, PIGR, MCM5, DNER, FGFR1, NEDD8, TAL2, WIF1, LEPR, SMAD1, SIRT4, ASPM, EPAS1, MET, FOXA2,
PSMD4, PPP1R15A, XPA, DDX3X, DAPK1, NRP1, CCL2, CXCL8, PGR, SP1, XIAP, FBXO6, NTRK1, CSE1L, SELL, LCTL, COL1A1, GH2, CAV1, CALCA, CREB3L2, MMP15, LPP, LDHA, NUP93,
MMP1, BTG2, RAD54B, IGFBP2, ADAMTS20, DCN, NUTM2D, ARHGAP26, MYOCD, NQO1, RSBN1L, SDHC, PMS2, SLC19A1, SPEN, KLF5, SLC45A3, HPN, PLCG2, KRT17, RBM6, MMP14, RAB40A, NSD2, CCL16,
CCNA2, TNFRSF10C, ARHGAP35, DUSP4, TNC, OR51E2, CIB2, ERCC6, MME, SERPINA1, CCNE1, HOXA13, CSTA, SELP, CASC3, MAPK1, SPRR1B, LHB, PRCC, IL1RN, MAP3K4, CTNNBL1, IFNB1, SPATA6, TOP3A,
LALBA, PAX5, JAK3, AKAP12, CTCF, BAX, PIK3CA, DDR2, CANX, GNPTAB, HP, NIN, CD82, SOD2, CCND2, MAF, EFNB3, CCL13, F3, ARID1B, PTHLH, TRO, MIF, TCF7, ARID2,
VEGFD, PDZD4, ASXL1, SACS, HLA-A, PHF6, MAGED1, COL4A5, AR, BIRC3, MST1, LTBR, CP, TRAF1, PMP22, KNL1, CBLC, LYL1, ITGA3, KLK13, RET, VEGFC, ANG, MPL, KLK8,
DDB2, IDO1, STMN1, METTL14, DAXX, RELB, GRB10, TXNIP, ATRX, GSTM1, S100B, CDC34, MSLN, EFNA1, PRKACA, BCL7A, TRIM24, IL1R2, MSH6, BCL2, CCL19, OSM, SETBP1, STARD3, CSNK2B,
FOXQ1, NKX3-1, KRT14, TFAP2B, PLAT, SLC44A3, NAT2, KEAP1, ELK4, PTCH1, AXIN2, PRDM13, TDRD6, FGF19, EIF3E, HGFAC, HLA-G, MLLT10, FANCA, IFNAR1, TFF3, FGFBP1, MMP3, AHR, GTF2H1,
FST, PIK3R3, EPHB4, RB1, TMPRSS2, CLDN7, NAMPT, IGF2, BHMT2, RPN1, PTPRT, CREB3L1, PML, SETDB1, ADAMTS6, EPHB2, TAF15, MMP11, COL11A1, NTHL1, MT1A, CCKBR, KIT, SERPINA5, BCL3,
KLK6, NSD1, ALK, NCAM1, KAT2B, FGF3, BCL9, BDNF, NOTCH1, CXCR4, FGFR4, NBPF1, PPA2, TIMP3, BLM, IKZF3, IL7R, TUSC2, CHD8, ZNF300, TNFSF13, TFDP2, SUFU, KLK15, ZMYM2,
COL18A1, FGF8, RNF43, POU2F2, EPHA3, HSPA1L, NCOA2, MAP3K13, ALPK2, SS18, ATOH1, TPM2, MEN1, WWTR1, STRN, BRCA1, CYP3A5, CCL5, TIE1, RHEB, TNFRSF10A, ZBTB16, F13B, FAT4, GNA11,
AKAP9, IFNA13, CDH17, CBFB, TRAF2, KMT2B, PDCD2L, A2M, GMNN, KLK11, NR1H2, MPO, ALPL, C1QBP, THRA, AURKA, MIA, FADD, EPHA4, SPINT2, AURKB, EDN1, CD14, FOXP1, TTLL9,
LUM, SBDS, HMOX1, TCP11L2, BCL9L, PIK3R1, POLD1, GAST, MRTFA, ETV1, ENC1, ANKRD12, CRTC3, FANCG, MLH1, NFATC2, AMPH, MAP3K1, IL15, XRCC4, GPA33, RAF1, KITLG, NIBAN1, PURA,
CDC27, IBSP, LRP6, ADCY1, TLX3, TP53BP2, LATS1, SDC1, ANXA4, MCL1, FEV, KALRN, NSD3, ITGA2B, PAX8, CDC20, SRD5A2, CXCL10, E2F1, NKX2-1, KLHL8, CARS1, MXRA5, MT1G, TGFB2,
RPS15, CDH1, GSTP1, POT1, CYB5R3, TPD52, CUL5, BRIP1, STEAP1, PBX1, HSP90AA1, PSCA, FLI1, JUND, NOS2, IL4, AKT1, CNBP, NRP2, AFF4, ESR1, CUL2, DVL3, PRDM16, RABEP1,
BAD, XPO1, GJB5, TCF3, CD79A, IL13, ASPH, ADAMTS5, PTCH2, DST, ID2, ILK, TOM1, C3orf70, PAGE4, NAGA, SPOP, ITGB4, HK2, EPO, SSX4, LGALS4, FIP1L1, TRIM25, SMARCE1,
IL13RA2, S100A8, TNFAIP3, BIRC5, NUP214, TNFRSF12A, U2AF1, CCAR1, NFIB, COL4A2, SERPINE1, IL2RA, HMGXB4, BIRC2, ITGA6, RUNX1T1, EP300, TNFRSF1B, RHOC, S100A7, POU5F1, TNK2, EPHX1, PTPN13, FKBP8,
PTPRO, SCGB2A2, MITF, ACVR2B, MBD4, PTEN, SSX2B, INTS12, YWHAH, RAD23A, DMD, SOX9, PRKCQ, FANCD2, ARID1A, BTK, POTEF, EPHA1, ST14, ABCC2, AJUBA, FH, INPPL1, ZRANB3, SIN3A,
CD79B, RAP1GDS1, MAD2L1, AKR1B1, MAML2, SLPI, CASP10, PLG, ITGB6, GRB7, PTK6, PDAP1, FOXL2, SETD2, ERCC2, PLAG1, CAPN6, VHL, NTRK2, CCL3, PAFAH1B2, GPI, KTN1, PAX3, ETV4,
RAD52, RBM15, ANK3, TFG, MLLT1, ITGB7, THRB, CXCL2, CCNB2, CAT, PARVB, ITGAM, ATP2B3, HLA-B, CCNE2, ERCC4, EFNB1, LGMN, TCEA1, CSNK1E, NONO, ATP1A1, CCL7, MYC, TENT5C,
E2F3, BCL11A, CASP1, SMARCB1, LRRK2, CHEK1, CANT1, ABCC6, C7, TRIM23, TAL1, HSPH1, APAF1, TGFA, APEX1, VEGFA, GJA1, GSR, BCL2A1, FBN2, SERPINF1, LASP1, IDH1, EIF4H, FGF18,
EWSR1, PRKCI, LCP1, RAC1, ACSL3, FUBP1, SELE, HSP90AB1, PTPRB, GPX1, ATIC, CASP4, CCL11, RPS6KA3, ELL, PAPPA, CDC37, LTA, JTB, HK1, MMP7, EML4, TF, USH1C, GOLGA5,
CLTC, THBS1, KAT6B, SMAD4, ITGB3, ID3, NTRK3, IKBKB, UGT1A9, IL1B, LMO1, CDH5, CEBPA, CASP3, APOD, FSCN1, SULT1E1, HDAC10, IL1A, GDNF, CCNG1, ESR2, CSF3, TSC2, NFE2L2,
ABCB1, FOXJ1, CNBD1, AZGP1, SMYD3, CXCR2, POU2AF1, MYH9, IFNG, SDHB, CASP5, JKAMP, IL2RG, MAST2, TPM4, FGF2, ZNF750, ALDOA, CAD, MAP4K3, DCTN1, BAG1, COL17A1, MEF2A, NOTCH2,
CD52, BAP1, STAT5A, ADAMTS8, MYOD1, FABP2, RBM10, DUSP1, NAV3, CD70, RANBP2, HMGA1, NEO1, TRIO, FOXO3, SPARC, LIFR, MAP2K2, RHOH, NFKB2, JAK2, CD1D, STIL, CBL, RAD51B,
MAFB, HSF1, ZFP36L2, CLDN3, SKP2, TNFRSF9, FEN1, ANXA2, ARHGEF6, TSPAN8, SMARCA4, MAP3K3, TSC1, GNB1, CTSL, ICAM1, CTAG1A, PPP2R1A, CD24, KDR, CD46, AP2B1, CDC73, PRKAR1A, ASXL2,
NTF4, ZNF620, CDK6, AOC3, PHLDA1, FSHB, CTAG1B, EIF2S2, NOS3, SPRY1, PTPRK, TYMP, BCL6, BNIP3, PATZ1, SRC, DUSP14, CUL4B, INS, MYO5A, MAGI1, ID1, NOS1, AFF3, SERPINB3,
SNX25, FLT1, CFHR1, TRIP4, LMNA, TNFSF4, PRKDC, DHFR, PREX2, YWHAE, RBP4, SND1, ABL1, HGF, CD59, LRIG3, B2M, WNT1, BLMH, SH2B3, ZRSR2, TUBA1A, MAGEA4, AREG, PRF1,
HSPA8, ERBB2, CSF1R, PRDX2, MED17, MSH2, SFPQ, FGF9, MMP9, CTAG2, FBXO11, ADGRB1, CCND1, HSPD1, NRG2, CACNA1D, CNTRL, JUN, EFNA5, SCGB1D2, CAST, AXIN1, TET2, KISS1, CASP2,
FLT3, AKT2, GPC3, LEF1, BCORL1, RPS2, GAS1, CDC25C, DIAPH3, APOE, FBXW7, EZH1, H2AC6, MLLT3, PPY, FOXM1, EBF1, KRT18, TAF1, SOD1, KLRK1, ITPKB, TGIF1, POLQ, NF2,
TNFRSF8, RPS3, ITGAV, LIMK1, CTSH, ZNF180, FCER2, EIF4A2, ANGPT2, ADM, NCOA4, ELANE, SMC1A, NUP98, HDAC5, INHBB, CEP43, KRT15, DCC, ACAP1, NRG1, OR4A16, PGC, NRG3, NLRP3,
MSI2, CD74, DBI, EFNB2, FAS, ENO2, MLLT6, KRAS, RPGR, RXRG, FUS, CKS2, UBE2N, FANCE, TNFSF11, CXCL1, GLO1, KMT2C, RSPO3, MECOM, ING1, CFLAR, BTG1, XRCC5, TK1,
PON1, PICALM, USP6, GOPC, CYP1A2, PRKCE, NDRG1, CTTN, IGF2R, MUC17, SEPTIN2, FTH1, PCBP1, CLSTN1, RARB, EGF, PDGFRA, PIM1, GSN, SIRT2, BRD3, SPARCL1
